Organism: Arabidopsis thaliana
Source: Gene Ontology annotations
Aspect: molecular function
Evidence codes: IBA biological aspect of ancestor; IEA electronic annotation

Genes annotated directly (1):
- F2KP (fructose-2,6-bisphosphatase): enables, IEA; IBA

GO term: 6-phosphofructo-2-kinase activity
Catalysis of the reaction: beta-D-fructose 6-phosphate + ATP = beta-D-fructose 2,6-bisphosphate + ADP + 2 H+.
Identifier: GO:0003873
Parent terms: is a phosphofructokinase activity
